Organism: Homo sapiens
Source: DisGeNET, curated associations
Class: Congenital Abnormality

Associated genes (8):
- GAS1 (growth arrest specific 1): score 0.30; CTD; 1 papers
- GLI2 (GLI family zinc finger 2): score 0.30; CTD; 1 papers
- NODAL (nodal growth differentiation factor): score 0.30; CTD; 1 papers
- SHH (sonic hedgehog signaling molecule): score 0.30; CTD; 4 papers
- SIX3 (SIX homeobox 3): score 0.30; CTD; 1 papers
- CRIPTO (cripto, EGF-CFC family member): score 0.30; CTD; 1 papers
- TGIF1 (TGFB induced factor homeobox 1): score 0.30; CTD; 1 papers
- TWSG1 (twisted gastrulation BMP signaling modulator 1): score 0.30; CTD; 1 papers

Disease: Arhinencephaly
UMLS: C0078982
